Gene list: 8-MG-BA
Species: Homo sapiens
Database: Enrichr library DepMap CRISPR GeneDependency CellLines 2023
Set type: genes whose CRISPR knockout reduces the fitness of a cancer cell line
Resource: https://depmap.org/

Genes (297):
PIGH, PSTK, TAF3, PRKRIP1, DRG1, HNRNPA3, FAAP24, FERMT2, RPL15, TRIM9, ZNF143, SINHCAF, CXXC1, CCDC38, ZFP36L2, MIOS, EEFSEC, PDCD5, DIPK1A, NDUFB4, NFKBIE, SCNM1, SEPHS2, HUS1, FAM168A,
WDR70, VTI1B, LRRC37A2, MYG1, USP17L13, GLRX5, NCKAP1, IMMT, RPL13A, FAM229A, SWI5, PYURF, H1-2, CWC25, POGZ, KRTAP4-3, CHD8, RPL36A, RSAD1, PRCC, MED7, RRN3, CCDC6, ITM2B, SMG1,
MT1G, RPSA, ATP5IF1, GNA13, RANBP1, HNRNPA2B1, MAP3K7, C2orf68, CPAP, RNF123, CIP2A, UBFD1, HCFC1R1, F2R, H2AC7, RPL7L1, SAMD4B, TOMM70, LCE2C, MZT2A, RMI2, H3C4, CLEC18A, E2F3, PIGY,
YPEL1, CCNE1, RHOF, UBA6, ARPC2, ABHD15, USE1, TMEM127, LAGE3, RPL21, YWHAZ, NPM1, LGALS7B, MED19, CYB561D1, PEX1, DSCC1, REST, VCL, NDUFB1, BARD1, GPX8, FBXO42, RNF168, PTK2,
INHBE, SSBP3, CMIP, TEKT2, ABHD11, WDR73, ISYNA1, CCDC12, PHGR1, RRAGA, TXNRD1, EIF5B, ATXN10, COQ5, IDH3A, CKS2, ZC3H13, CHTF8, GPI, ZMYND8, EEF1AKMT3, RELA, MRPS30, KRTAP4-9, RDM1,
CSH2, FKBP1A, AASDHPPT, HSF1, RMND5A, EIF1AY, LRRC37B, TRAF2, NXT1, NUP58, TRNP1, TEFM, LARP4, COG2, FCGR1A, ORC3, CIAO2A, PNKP, EXTL1, MAEA, XAGE3, MARCHF9, MSL1, ZFP36L1, POLR3D,
FBLIM1, RPP25L, MRE11, GOLGA6B, FOXO3, RPL35A, PHF23, KCNE3, RFC1, SUMO2, PDCD6IP, DNLZ, RNF40, WAC, CTXN1, LCMT1, LCE1F, TSFM, NASP, CYFIP1, ASNS, GOLGA8R, GOLGA6L6, STAC3, CSTF2,
WDR36, SNRPA, SPTSSA, ZNHIT1, ITGAV, HMGN1, REV3L, OR4N2, MEAF6, THRAP3, ENO1, NUDT17, SSX3, GLRX3, TIMM8A, SLC3A2, RPL23A, CASC3, TSC22D2, EXTL2, NUDT16L1, ADPRS, CWF19L1, POLQ, EFR3A,
GTSE1, ZNF638, SETDB1, LENG8, ZNRD2, HYI, NSMCE1, RSPH9, GOT2, BIRC2, ERCC6L, ZRANB2, RHOA, SCYL1, PLAC9, RPRD2, KIF18B, TAF1D, MRPS27, ATP23, IKBKG, SOWAHC, OR5A2, BET1, SMPD4,
EPC1, KATNB1, EEF1A1, SNRPD3, ARID1A, MRPL58, UTP14A, INTS4, KIFBP, RNF31, APC, WWTR1, INTS10, STEEP1, UBC, PPA2, MRPL19, CYP27B1, SEPSECS, ENDOG, CARM1, CDCA3, G6PD, CRYGD, RPS10,
PPP6C, LLPH, RPS2, ATP5MK, TUFM, ZFC3H1, C3orf38, ARMC5, TADA2A, TYW1B, TACC3, SMIM3, ERAL1, INTS15, SLIRP, EFNA3, ICE2, KLF16, PRRC2A, PKN2, NFYA, DPY30, HAP1, NR2C2AP, TLCD1,
SPMAP1, RPRD1B, TM2D2, CYB5R4, UBE2H, RPL6, TSEN34, RILP, SULT1A1, SP2, ARHGEF5, CITED4, FIS1, LRRC37A3, NFATC2IP, TOX4, TIMM50, SDHAF1, SPRR1B, SZT2, COX5B, MT1X
